Compound: Kinome_1074
Species: Homo sapiens
Database: DSigDB
Evidence: kinase inhibitor profiling, Roche panel

Targets (1):
- PRKX (protein kinase cAMP-dependent X-linked catalytic subunit): Ki 10.0 nM
